# Senile sclerosis of aortic cusp

Organism: Homo sapiens
Source: DisGeNET, all sources
Class: Disease or Syndrome

Score below 0.1, mostly text-mined (19):
- CRP (C-reactive protein)
- AGER (advanced glycosylation end-product specific receptor)
- BMP4 (bone morphogenetic protein 4)
- CAD (carbamoyl-phosphate synthetase 2, aspartate transcarbamylase, and dihydroorotase)
- CRK (CRK proto-oncogene, adaptor protein)
- MAPK14 (mitogen-activated protein kinase 14)
- ESR1 (estrogen receptor 1)
- NTF3 (neurotrophin 3)
- MAPK1 (mitogen-activated protein kinase 1)
- S100A1 (S100 calcium binding protein A1)
- S100B (S100 calcium binding protein B)
- SPP1 (secreted phosphoprotein 1)
- AIMP2 (aminoacyl tRNA synthetase complex interacting multifunctional protein 2)
- FGF23 (fibroblast growth factor 23)
- NOG (noggin)
- GRAP2 (GRB2 related adaptor protein 2)
- AHSA1 (activator of HSP90 ATPase activity 1)
- RNF19A (ring finger protein 19A, RBR E3 ubiquitin protein ligase)
- POLDIP2 (DNA polymerase delta interacting protein 2)

UMLS: C0428796
